Organism: Homo sapiens
Source: Harmonizome dataset COMPARTMENTS Text-mining Protein Localization Evidence Scores 2025
Set type: cellular component
Association: protein-cellular component associations from automated text-mining of biomedical literature
Measurement: association by text-mining

Genes (738):
CPB2, STX2, SERPINE1, THBD, PLG, SERPINF2, PLAT, SNCA, TLR2, ANGPTL6, SERPINF1, ST8SIA2, PMEL, ZNF160, F3, IAPP, SET, TLR1, SETSIP, SPI1, FN1, VWF, TFPI, GLMN, APP,
KNG1, FLII, F7, CHAMP1, TLR4, STX1A, F8, TTF2, FAM110A, PRNP, IL6, CPB1, PROCR, IREB2, TAF1C, TLR5, IL1B, STRADB, STC1, TNF, F9, PLAU, RNF112, CXCL8, ERV3-1,
ADAMTS13, ERVFRD-1, IL10, TAPBP, SERPING1, SERPINB6, TAF1A, RNASE3, PCDH8, TTR, TAF1B, ERVW-1, C3, PROC, IL17F, CPEB1, CLPX, FBF1, TLR9, CLPB, IL22, SERPINB2, KLKB1, TBP, F13B,
SLC6A4, RAD51, TBC1D24, APOE, HSPD1, CLPP, TOB1, CPA6, CCDC85B, POLI, GALE, PF4, UBTF, MASP1, SERPINC1, IFNG, NTMT1, NR3C2, ALDH7A1, UPK1A, CALY, F5, RRN3, NLRP3, SELENOP,
MYD88, ADCY10, TARDBP, GATC, MTHFR, PAPOLG, PDZK1IP1, IL18, CD4, LTF, CASP1, GCG, INS, SCARA3, F2R, CPEB3, IL1A, TREM2, ATIC, FGB, SEMG1, CYP19A1, CDK2AP1, POMC, ELF3,
TLR6, LSR, A2M, LY96, GUCY2D, DFFA, MAPT, MBL2, TFF2, GRPEL1, ACE, FFAR2, PYY, NPHS1, MASP2, SRC, ANP32A, TFF3, VTN, CHD7, B2M, CPA2, OCLN, HMSD, BDKRB1,
AHR, BDNF, CCL20, EPRS1, NOD2, FGA, SHMT2, NUP214, PLAUR, ACO1, FPR2, TJAP1, CCL2, CD55, MCM7, SULT1A3, C4B, CFP, SPG11, C5, FUS, MMP9, MDH2, ELANE, POLR1A,
C4A, AMY2B, F13A1, CD248, PINK1, GAD1, SULT1A4, SOD1, GHRL, DEFB4A, NFKB1, RNASE12, AMY1B, SEM1, HSPE1, AMY2A, DEFB103A, REG3A, AGER, LOC102724560, SERPINA10, CR1, HTRA1, CD8A, LCN2,
TGFB1, MYOM2, TAF1D, BRSK2, EQTN, NWD2, CGB8, TBL1X, IL4, REXO2, TLR7, MCFD2, SEMG2, EGF, ARHGEF26, SCT, NUP58, SERPINA5, TH, RO60, SAA2, THAP7, CPEB2, CFHR1, AMT,
MUC2, TAF1, CUTC, RIMS4, HSPA4, CD46, UCHL1, THY1, S100A8, TLR3, CPA1, BACE2, DGKE, DLC1, EFS, FFAR3, F12, PRKN, SELE, PARK7, WNT2, TSNAX, SEC11C, NPM1, FES,
SEC11A, OCM, SEMA3G, SERPINA1, ITGA2B, EPHA3, PIGR, ICAM1, BDKRB2, TJP1, CFH, PSEN1, KAT2B, YME1L1, NR1I2, AP3M2, SLC11A1, ESPL1, ISLR2, MLLT10, UPK3A, CFI, ACE2, POLR1B, DNAJB1,
IL2, RBKS, TLX3, TPH1, HAMP, H1-0, CPEB4, GAPDH, PFKM, CFHR4, OXA1L, S100B, GNPTAB, BRSK1, FOXP3, CPM, GP1BA, C1S, CST3, NOD1, PLEKHF1, CXCL2, PPP3CA, C5AR1, CRH,
AGTPBP1, HMGB1, DMBT1, P2RY12, AKT1, APCS, ERLN, IFNB1, ANXA2, REG3G, ITGB3, PNPT1, GPR75-ASB3, VCAM1, ASB1, SERPINH1, YBEY, MPO, PURA, COMT, GLI3, PXDNL, PXDN, GBA1, POTEE,
ITGAM, HCAR2, TAF12, STH, NLRC4, H2BC21, PGLYRP1, TDO2, C1R, LAP3, LXN, IMPA1, SAMM50, PTGS2, LBP, PMM2, CD36, CFHR3, MMP3, RIGI, CPXM1, WNK1, ISG15, TP53, LPP,
RIPK1, CD40LG, CTRB2, CPE, SCARB1, NR6A1, PROZ, CXCL10, PACC1, CTRB1, ZNF79, NPM2, FCN1, AGXT, ESPN, CSF2, ANGPT2, HSP90AA1, PF4V1, LRRC17, PEPD, SCARB2, HSP90AB1, WFDC1, VIPR1,
PON1, LEP, TMEM11, ASB4, KDM5D, TRIM24, CHERP, CFB, ANP32B, PPP1R8, FZR1, BRF1, BDP1, EMD, RCC1, CLDN5, FURIN, MTOR, CCL11, CSF3, APOH, CASP3, CD33, TCF20, VDAC1,
GALK1, NR1H4, MAOB, LRTOMT, CTSB, POTEF, SLC6A3, TPD52L1, DEFB4B, PPBP, GMDS, TFF1, PLPPR3, AIF1, H3-4, AFG2A, CHIT1, HNRNPA2B1, H3C7, H3-3B, ITGAX, ATP4A, ATP12A, CCL3, GDNF,
H3-7, PSMD5, H3-5, H3C13, IRF7, JUN, RIPK3, NFS1, SPIC, CD59, GP6, CLU, DEFB1, MYC, CCDC59, DNAJC12, FOS, NGF, AEBP1, CPA4, PPARG, MSRA, PROKR1, PSEN2, SAFB,
SERPIND1, IFNA1, DUSP11, RNASE1, H1-2, GREM2, MARCHF7, EFEMP1, DNAH8, AIM2, MMP8, IL13, HNRNPA1, GCAT, CAMTA2, VOPP1, CYP46A1, FCN3, MUC1, ZNF638, UGDH, TLX1, CEACAM6, GUSB, SBSN,
TAX1BP3, POLR1E, RIPK2, ARSD, SERPINI1, CMBL, FBL, POU2F3, AKNA, DNAH12, AGTR1, FCN2, TLE5, VARS1, GPR15, CKAP2, NPVF, FGF13, NDUFA2, CXXC1, CCL5, NLRP1, PRSS58, CST8, C3AR1,
CTSG, OXT, IL1RN, STAT3, ACHE, CASP8, HDAC9, H4C7, H2AB2, CYP27A1, LGALS3, PIK3CG, TIMP1, SIRT1, FGF9, CLEC7A, OSTF1, IDNK, GTF2B, HELQ, TIMP2, PLPPR4, HTN3, SDC1, AMDHD2,
CLSTN1, PPP3CB, BACE1, RCN1, DCLK3, H4C15, CGB5, LRRC61, CNDP1, TSPYL2, PI15, CFHR5, CCER2, NANOS2, PIK3CB, SELPLG, LCN1, AK1, RPE, HSD17B4, NFKBIA, NAP1L1, SCAI, CSTA, TUT1,
NANOS3, SLC12A2, PRB2, PLOD2, CFHR2, CPNE1, ACYP2, PIK3CA, ENO1, FGF7, MYH14, CPA5, CHRDL1, KAT2A, FBN1, TRIT1, GSK3B, C1QBP, SLC35B2, EMB, IL12B, SDHA, CPAMD8, IGF1, CPO,
SYP, APOA1, CCRL2, CPOX, ADAM17, FGF10, GIMAP5, WDR7, FXR1, H1-4, TLR8, HRC, CCR5, CGAS, CLDN14, CD40, ANKS1B, UBAC1, TNFRSF1A, ABO, ASPA, OLR1, KCTD11, AKR7A2, TSHZ3,
TIA1, CXCL1, MAVS, HLA-C, CHI3L1, MMP2, SGCB, HLA-G, SUCLG2, CTSS, APOB, FCGR2A, LY6E, TSHZ2, TSPY10, TCF7L2, RPL11, CTSC, GLP1R, R3HCC1L, CD86, AIG1, ISLR, THPO, PITRM1,
TGM6, HPX, GFAP, CD209, GPBAR1, EIPR1, PPP3R1, NAGK, P2RY1, P4HB, ZP3, SETBP1, TMPRSS2, LGALS4, ESR1, ANKRD49, ACP3, CLYBL, MXI1, CCR6, BCL10, EDN1, GREM1, PTPRC, DCAF6,
ZNF566, HNRNPAB, ATM, CTRL, KDR, LALBA, FGF4, WWTR1, PRTN3, PRL, GP5, CSRP1, CLDN2, TSPO, HMOX1, VKORC1, HLA-DRB3, TSHZ1, ACSS2, PDYN, ADRA2B, H2AC20, CADM3, H2AC19, ANXA5,
CDC42, GPR42, SAA2-SAA4, DNASE1, DNAJC5, MTFMT, HSPA1A, RTCB, MTIF2, ZNF354B, ARSJ, ITIH4, CRYZ, SPATA46, IRF3, TXN2, S100A12, TNFRSF6B, PROK1, TFPI2, APOC3, ITGA2, PLGLB1, SLC38A1, ENO2,
RBL1, PFAS, NDUFAB1, BSCL2, ST14, EPHA6, CRIP3, NPPA, RNASE7, INF2, TLR10, COMP, CYCS, LRRK2, CARD16, TGIF2LY, PICALM, GALP, CAVIN2, APOC2, ACYP1, GRIK5, TMPRSS15, EDNRA, IL5,
ERBIN, MB, ACR, HLA-DQA1, EGFL7, LRR1, ZBTB5, PPARGC1B, PLGRKT, LDHC, USP20, IFITM1, TAL1

Gene set: Curli
Link: http://amigo.geneontology.org/amigo/term/GO:0098774
